Organism: Mus musculus
Source: Gene Ontology annotations
Aspect: biological process
Evidence codes: IGI genetic interaction; IMP mutant phenotype

Genes annotated directly (9):
- Prkdc (protein kinase, DNA activated, catalytic polypeptide): acts upstream of or within, IMP (occurs in testis) PMID:17145779
- Casp4 (caspase 4, apoptosis-related cysteine peptidase): acts upstream of or within, IGI with Casp2 (occurs in oocyte) PMID:11536012; IMP (occurs in oocyte) PMID:11536012
- Il1a (interleukin 1 alpha): acts upstream of or within, IGI with Il1b (occurs in oocyte) PMID:11536012
- Casp2 (caspase 2): acts upstream of or within, IGI with Casp4 (occurs in oocyte) PMID:11536012
- Il1b (interleukin 1 beta): acts upstream of or within, IGI with Il1a (occurs in oocyte) PMID:11536012
- Bax (BCL2-associated X protein): acts upstream of or within, IGI with Kit (occurs in primordial germ cell; occurs in primordial germ cell of gonad) PMID:14660547; IMP (occurs in primordial germ cell; occurs in primordial germ cell of gonad) PMID:14660547; IGI with Kitl (occurs in primordial germ cell; occurs in primordial germ cell of gonad) PMID:17107997
- Kit (Kit proto-oncogene receptor tyrosine kinase): acts upstream of or within, IGI with Bax (occurs in primordial germ cell; occurs in primordial germ cell of gonad) PMID:14660547
- Kitl (kit ligand): acts upstream of or within, IMP (occurs in primordial germ cell; occurs in primordial germ cell of gonad) PMID:17107997
- Rhox5 (reproductive homeobox 5): acts upstream of or within, IMP PMID:15707895

GO term: ectopic germ cell programmed cell death
Programmed cell death of an errant germ line cell that is outside the normal migratory path or ectopic to the gonad. This is an important mechanism of regulating germ cell survival within the embryo.
Identifier: GO:0035234
Synonyms: programmed cell death of ectopic germ cells; programmed cell death, ectopic germ cells
Parent terms: is a developmental process involved in reproduction; is a programmed cell death involved in cell development
